# MP:0000820 abnormal choroid plexus morphology

Organism: Mus musculus
Source: Enrichr library MGI Mammalian Phenotype 2017
Set type: genes associated with a phenotype

Genes (30):
Ccr6, Col18a1, E2f5, En1, Foxc1, Foxj1, Gbx2, Gli3, Itgb1, Lipa, Lrp2, Manba, Psap, Nek1, Neu1, Patz1, Pax2, Pdcd6ip, Plxnb2, Prdm16, Sdccag8, Slc29a4, Slc4a10, Smpd1, TP53BP2,
Trp73, Tubb2b, Ulk4, Zfp423, Zic5
